microRNA set: GO0006468 protein phosphorylation
Species: Mus musculus
Database: miEAA, miRWalk GO mature

microRNAs (87):
mmu-let-7b-5p, mmu-mir-100, mmu-miR-101a-3p, mmu-miR-103-3p, mmu-miR-106a-5p, mmu-miR-106b-5p, mmu-miR-122-5p, mmu-miR-124-3p, mmu-miR-125b-5p, mmu-miR-133a-3p, mmu-miR-134-5p, mmu-miR-135a-5p, mmu-miR-136-5p, mmu-mir-137, mmu-miR-140-5p, mmu-miR-141-3p, mmu-miR-143-3p, mmu-miR-145a-5p, mmu-miR-146a-5p, mmu-miR-148a-3p, mmu-miR-148b-3p, mmu-miR-149-5p, mmu-miR-150-5p, mmu-miR-152-3p, mmu-miR-155-5p,
mmu-miR-15a-5p, mmu-miR-16-5p, mmu-miR-17-5p, mmu-miR-181a-5p, mmu-miR-181b-5p, mmu-miR-183-5p, mmu-miR-18a-5p, mmu-miR-190a-5p, mmu-miR-191-5p, mmu-miR-195a-5p, mmu-miR-199a-3p, mmu-miR-199b-3p, mmu-miR-19b-3p, mmu-miR-1a-3p, mmu-miR-200a-3p, mmu-miR-200b-3p, mmu-miR-200c-3p, mmu-miR-204-5p, mmu-miR-205-5p, mmu-miR-20a-5p, mmu-miR-20b-5p, mmu-miR-210-3p, mmu-miR-219a-5p, mmu-miR-221-3p, mmu-miR-222-3p,
mmu-miR-223-3p, mmu-miR-23b-3p, mmu-miR-24-3p, mmu-miR-26a-5p, mmu-miR-27b-3p, mmu-miR-297a-5p, mmu-mir-29a, mmu-miR-29b-3p, mmu-miR-301b-3p, mmu-miR-30a-5p, mmu-miR-30d-5p, mmu-miR-30e-5p, mmu-miR-31-5p, mmu-miR-324-3p, mmu-miR-340-5p, mmu-miR-34b-5p, mmu-miR-34c-5p, mmu-miR-362-5p, mmu-miR-370-3p, mmu-miR-375-3p, mmu-miR-425-5p, mmu-miR-429-3p, mmu-miR-449a-5p, mmu-miR-451a, mmu-miR-455-3p,
mmu-miR-494-3p, mmu-miR-503-5p, mmu-miR-511-3p, mmu-miR-541-5p, mmu-miR-708-5p, mmu-miR-709, mmu-miR-758-3p, mmu-miR-7b-5p, mmu-miR-9-5p, mmu-miR-92a-3p, mmu-miR-93-5p, mmu-miR-96-5p
